# cardiac muscle tissue development (GO:0048738)

Organism: Danio rerio
Source: FishEnrichr library GO Biological Process 2018
Set type: genes annotated to a Gene Ontology biological process

Genes (48):
alpk3a, aplnra, aplnrb, cemip2, cmlc1, dpf3, fbxo32, fermt2, fgfr1a, gata5, gja3, hand2, hmcn2, igfn1, lrrc39, mef2ca, mef2cb, mybpc1, mybpc2a, mybpc2b, mybpc3, mybpha, mybphb, myl7, mylka,
mylkb, myom1a, myom1b, myom2a, myom2b, myom3, nkx2, obsl1a, obsl1b, pals1a, pbx2, pbx4, plekha7a, rbm24b, sgcd, smad4a, smarcd3b, synpo2la, synpo2lb, tbx1, tbx5a, ttn.2, unc45b
